Organism: Canis lupus familiaris
Source: Gene Ontology annotations
Aspect: molecular function
Evidence codes: IEA electronic annotation

Genes annotated directly (1):
- IFNAR1 (interferon alpha and beta receptor subunit 1): enables, IEA

GO term: JAK pathway signal transduction adaptor activity
The binding activity of a molecule that brings together two molecules of the JAK signal transduction pathway, permitting them to function in a coordinated way.
Identifier: GO:0008269
Parent terms: is a signaling adaptor activity
